# mouth neoplasms; precancerous conditions

Organism: Homo sapiens
Source: Harmonizome dataset GAD Gene-Disease Associations
Set type: disease
Association: gene-disease associations curated from genetic association studies
Measurement: genetic association by data aggregation from genome-wide association and other genetic association studies

disease cluster belonging to disease group cancer (Genetic Association Database)

Genes (18):
- NBN (nibrin)
- TP53 (tumor protein p53)
- CDKN1A (cyclin dependent kinase inhibitor 1A)
- XRCC2 (X-ray repair cross complementing 2)
- XRCC3 (X-ray repair cross complementing 3)
- AURKA (aurora kinase A)
- RAG1 (recombination activating 1)
- XRCC4 (X-ray repair cross complementing 4)
- PTGS2 (prostaglandin-endoperoxide synthase 2)
- CDK4 (cyclin dependent kinase 4)
- CDKN1B (cyclin dependent kinase inhibitor 1B)
- LIG4 (DNA ligase 4)
- ACE (angiotensin I converting enzyme)
- XRCC5 (X-ray repair cross complementing 5)
- ATM (ATM serine/threonine kinase)
- BRCA2 (BRCA2 DNA repair associated)
- CDK6 (cyclin dependent kinase 6)
- CCND1 (cyclin D1)
